Organism: Homo sapiens
Source: Harmonizome dataset GeneRIF Biological Term Annotations
Set type: biological term
Association: gene-biological term associations from literature-supported statements describing functions of genes
Measurement: association by literature curation

Genes (7):
- RHAG (Rh associated glycoprotein)
- POLR2H (RNA polymerase II, I and III subunit H)
- ATP12A (ATPase H+/K+ transporting non-gastric alpha2 subunit)
- PFKP (phosphofructokinase, platelet)
- STAP2 (signal transducing adaptor family member 2)
- CLCN5 (Cl-/H+ antiporter 5)
- PFKM (phosphofructokinase, muscle)

Set: exchanging
